Transcription factor: E2F1 (E2F transcription factor 1)
Species: Homo sapiens
Database: ChEA3 tissue library, innate immunity
Content: genes co-expressed with the factor in samples of this tissue

Co-expressed genes (300):
RECQL4, SLC25A10, CCNE1, PKMYT1, H2AX, HROB, CDT1, CENPO, POLD2, FOXM1, RAD51, NME1, MYBL2, NME4, SRM, PA2G4, SNRPA, RAD54L, TK1, DDX11, CHAF1A, TACC3, E2F2, TRAIP, BANF1,
NME2, ZWINT, FBL, MRPL4, EIF4EBP1, MRPL12, SKA3, CDCA3, POC1A, PHB1, ATAD3A, PPIH, METTL26, TONSL, CENPP, DUS1L, AURKB, CDC6, NUTF2, WDR62, UBE2C, RANBP1, GTSE1, CDCA5, MRPL2,
MRPL17, POLD1, PPIA, BIRC5, PHF19, JMJD8, MRPL24, MYC, SLC25A39, CSNK2B, RPS2, FEN1, RUVBL2, CDC45, FANCI, MRPS34, C19orf48P, ATP5MF, FANCA, ISOC2, NOC2L, HJURP, GINS2, SUV39H1, RPL27,
MCM4, CENPU, MAZ, TRIM28, MRTO4, BRCA1, MRPS15, SLC37A4, POLQ, E2F8, KIF22, RPL7A, AC004381.6, MCM7, URM1, TCF19, CDKN2C, ZNF367, NEIL3, PSMG1, BOP1, XRCC3, PSMC5, TRAP1, SLC43A1,
MYO19, NPM3, SARS2, MDH2, PLK1, RANGAP1, BCL2L12, CENPM, C21orf58, DHFR, GCAT, TERT, LRP3, DSCC1, RPL12, NDUFS3, KIF18B, MCM6, TICRR, P4HB, CDC25A, RPS10, APEX1, RPL29, CDK4,
CENPS, ERCC2, SAMD10, AC004057.1, CS, ERI3, PIMREG, PPP5C, SORD, MCM3, KNTC1, POLE, RCC2, PPP6R1, CDCA8, INO80E, MCM10, RPL27A, GCSHP5, TUBG1, DAZAP1, MRPL51, RPL37A, POLR3H, PRC1,
NCAPD3, RP11-423H2.1, PRPF19, RPS3, CDK1, LKAAEAR1, MKI67, KIF2C, KIFC1, MRPL11, SKA1, DTL, RPS7, NDUFS8, CCDC124, NPRL3, CTD-2369P2.12, RPS24, SORD2P, PHB2, UQCRH, OR7E38P, SNRNP25, ALG3, PTPN7,
UHRF1, CENPW, ORC1, RAB1B, MCM8, MCM2, CTB-63M22.1, RRM1, UBE2M, CPSF1, POLE2, GMNN, ITPA, PGAM5, AHCY, PMS2P10, RPL17, DEFA1, ELANE, BABAM1, MAD2L1, EME1, RFC4, TIMM13, C6orf136,
CISD3, PPP1R14B, TMED3, SIGMAR1, ATP5MC2, NOP14, RPS11, PRTN3, MIF, CENPA, ATP5MC1, TROAP, CEP55, PFDN6, NDUFS5, CKS1B, TCOF1, HNRNPAB, PRR22, RPL35, CDH24, SF3B4, POLR2E, PRMT1, CCNF,
TMEM201, RPL18A, RITA1, TAF10, FARSA, TFDP1, VARS1, PLK4, MND1, NDUFB9, NAA10, SPC24, SNRPC, SLC19A1, TUFM, COA4, SF3A2, MPO, TRIR, RUMY3, SHCBP1, NMRAL1, ISL2, MRPL38, ALDH16A1,
RPSA, DNPH1, EIF3I, IGLL1, TOMM40, ACAT1, H2AZ1, MT-CO2, EBP, EIF5A, ATP5PF, RPL37, NABP2, FH, RPLP0, COASY, NLE1, ACY1, PAM16, ANO7, SLC17A9, DTYMK, KLHDC3, SLC2A4RG, TRAF7,
RRP36, PTTG1, NOP56, RP11-802O23.4, ARHGDIA, MLST8, NDC1, USP39, ATIC, OIP5, MRPS16, RNF167, UXT, RIBC2, RRP7A, DMAC1, RNASEH2A, MS4A3, EIF2S2, PABPN1, ESCO2, UBA52, SNAPC4, MTFR2, MRPL21
